Organism: Homo sapiens
Source: Harmonizome dataset Reactome Pathways 2024
Set type: pathway
Association: protein-pathway associations from curated pathways
Measurement: association by literature curation

Genes (36):
- ATM (ATM serine/threonine kinase)
- BARD1 (BRCA1 associated RING domain 1)
- BLM (BLM RecQ like helicase)
- BRCA1 (BRCA1 DNA repair associated)
- BRCA2 (BRCA2 DNA repair associated)
- BRIP1 (BRCA1 interacting DNA helicase 1)
- DNA2 (DNA replication helicase/nuclease 2)
- EME1 (essential meiotic structure-specific endonuclease 1)
- EME2 (essential meiotic structure-specific endonuclease subunit 2)
- EXO1 (exonuclease 1)
- FIGNL1 (fidgetin like 1)
- FIRRM (FIGNL1 interacting regulator of recombination and mitosis)
- GEN1 (GEN1 structure-specific endonuclease)
- KAT5 (lysine acetyltransferase 5)
- MRE11 (MRE11 double strand break repair nuclease)
- MUS81 (MUS81 structure-specific endonuclease subunit)
- NBN (nibrin)
- PALB2 (partner and localizer of BRCA2)
- RAD50 (RAD50 double strand break repair protein)
- RAD51 (RAD51 recombinase)
- RAD51AP1 (RAD51 associated protein 1)
- RAD51B (RAD51 paralog B)
- RAD51C (RAD51 paralog C)
- RAD51D (RAD51 paralog D)
- RBBP8 (RB binding protein 8, endonuclease)
- RMI1 (RecQ mediated genome instability 1)
- RMI2 (RecQ mediated genome instability 2)
- RTEL1 (regulator of telomere elongation helicase 1)
- SEM1 (SEM1 26S proteasome subunit)
- SLX1A (structure-specific endonuclease subunit SLX1A)
- SLX4 (SLX4 structure-specific endonuclease subunit)
- SPIDR (scaffold protein involved in DNA repair)
- TOP3A (DNA topoisomerase III alpha)
- WRN (WRN RecQ like helicase)
- XRCC2 (X-ray repair cross complementing 2)
- XRCC3 (X-ray repair cross complementing 3)

Gene list: Resolution of D-Loop Structures
Link: https://reactome.org/PathwayBrowser/#/R-HSA-5693537
